Curated Gene Ontology annotations of one organism
Evidence codes: IDA direct assay

prenyltransferase activity (molecular function, GO:0004659)
- N8DT-2 (Naringenin 8-dimethylallyltransferase 2, chloroplastic): enables, IDA PMID:18218974
- N8DT-1 (Naringenin 8-dimethylallyltransferase 1, chloroplastic): enables, IDA PMID:18218974

chloroplast (cellular component, GO:0009507)
- N8DT-2: located in, IDA PMID:18218974
- N8DT-1: located in, IDA PMID:18218974

Organism: Sophora flavescens
